# longitudinal muscle cell

Organism: Drosophila melanogaster
Source: FlyBase phenotype annotations (phenotypic class, or the anatomical structure affected)

Any muscle cell (FBbt:00005074) that is part of some longitudinal muscle (FBbt:00058313).

Genes whose perturbation gives this phenotype (6):
- HLH54F (HLH54F): HLH54F<S1750> PMID:20736287; HLH54F<Δ598> PMID:20736287
- kuk (kugelkern): kuk<hs.PB> PMID:18494863
- Lam (Lamin): Lam<14> (pharate adult stage) PMID:15996653
- mbc (myoblast city): mbc<C1> PMID:11744371
- Pex5 (Peroxin 5): Pex5<MI06050> (embryonic stage 15) PMID:30389805
- sns (sticks and stones): sns<23> PMID:11744371; sns<2> PMID:11744371

Further genes annotated to more specific terms (64):
eya, iav, Stacl, Six4, klar, numb, polo, bocks, Amph, stau, Nuak, vg, Fas3, Pen, rictor, Smn, SH3PX1, l(3)neo38, if, Tig, kon, sli, kn, lola, bsd,
vn, htl, robo1, hoip, cora, Sec5, Cln7, tum, vnd, DAAM, tn, Sol1, mys, beta4GalNAcTA, LanB1, Grip, ReepA, tok, unc-13, C3G, spi, sxc, Mon1, myo, Nos,
Egfr, Nlg2, cpx, tey, KaiR1D, Dad, insc, mas, Fmr1, Dyb, ed, rho, mir-8, Poxm

Identifier: FBbt:00000480
Parent terms: is a embryonic/larval hypodermal muscle cell; part of longitudinal muscle
Child terms with annotated genes: muscle cell of lateral longitudinal muscle 1 (18); ventral longitudinal muscle cell (53); mesothoracic longitudinal muscle cell (2); metathoracic longitudinal muscle cell (2); A1-7 longitudinal muscle cell (46)
